Organism: Homo sapiens
Source: Enrichr library Rummagene signatures
Set type: gene sets mined from supplementary tables of open-access papers
Resource: https://rummagene.com/

Labelled up (540):
TUFT1, GPC6, SELENOP, SBK3, MMP24, SH3BP5, DIXDC1, CYS1, RTL6, SLC16A9, FBXO32, HNRNPLL, MUSK, B3GALNT2, DLG5, RBM43, PIK3CG, FAT4, CALCRL, ATXN1L, ACADM, SFRP2, NOMO1, NXPH3, MLLT1,
CHST6, ASB18, WIPI1, FGF1, TSSK4, TNS3, ARNT2, BECN1, ACO2, SYNPO2, SESN3, PCDHGB1, KDM1B, MAOA, KRT222, CENPK, RBL2, GNG10, LEPR, PRKAB2, EEF1A1, GCC2, PDE4DIP, ARMCX5-GPRASP2, RNF123,
CTNNA3, INTS2, KLHL20, NAAA, CPED1, ASPNAT, BNIP3, TXLNB, SH3D19, RAB43, PGAM4, INPP4B, GLYR1, ROCK1, CYBRD1, FITM2, BRD3, PNPO, NFATC3, RASL11B, PPM1K, SMAD1, SEMA3D, FAM13C, SACK1D,
YPEL1, NEK4, ARMH4, ACBD3, MYL12B, RRAS2, GATM, APC2, KIDINS220, CLSTN2, UBE2Q2, VGLL4, EDA2R, TNPO3, PDIA6, KLHL38, EIF3C, TDRD9, STEEP1, YWHAQ, PGK1, CACNA2D1, IARS1, CSNK1A1, AKTIP,
DCK, KCNE3, PCNX4, KIF13A, MALL, CPEB1, SKIC3, TMPPE, RAB23, ITFG1, GLRB, RUNX2, FRRS1, FBXL18, PTGER3, MCM2, EVI2B, JAK2, EPHA3, THSD4, FGL2, NRP2, HMGN2, VSTM4, ITGB1,
GTF2H3, DDAH1, RUNDC3A, PTPN11, SP2, GSTCD, SLK, MAFK, YPEL2, BSN, KCNT2, TTC9, ZDBF2, MAPRE2, LBH, COPS4, PHACTR1, XIRP2, BTBD8, GPR27, SMIM14, ALDH6A1, RECK, FNDC1, PRDM11,
ALDH1B1, ERC2, SETD7, SERINC1, PRMT5, COL3A1, MIS18BP1, TMEM185A, SVEP1, OSBPL1A, LAMA2, SLC12A6, ANLN, SMAD7, ERC1, ZNF722, AJAP1, CCNDBP1, EPHA7, ANKS1B, GPRASP2, PCDHGB7, CCND1, SVIL, TGOLN2,
MR1, PROS1, PJA1, FBXW11, PKP2, NEK7, MOXD1, RRM1, PLCE1, BEND6, COL8A2, ZNG1A, ZNG1B, LRTM3, GINS4, OXR1, ATL1, PCSK5, TRAM1, SMARCC2, FEM1A, NOMO3, ZNF486, BCL2L2, CITED2,
FKBP9, PEX3, SORT1, EEF1A1P5, P3H2, RELL1, NPR3, PRLR, DCTN1, RDX, PPP1R16B, ITGAV, TYRP1, ALKAL2, ZNF880, GBE1, EVC, AHNAK, UCHL1, SLC31A2, TRIQK, TXNDC5, PID1, KLHL24, PTPRJ,
HAPLN1, ZNG1F, KATNIP, TP63, PLPP3, SMG8, ZNF629, ST8SIA2, EDNRA, GFM2, RTN4, IQANK1, MAML3, LDB1, SLC9D1, C1D, SSPN, FILIP1L, MMADHC, CLIC5, ANKRD1, ANKRD34C, SCAPER, ERAP1, ANXA9,
ABCG2, MFN2, MTM1, AZI2, MYL12A, F2RL2, HSPA2, DSC1, BRCC3, SEPTIN10, SHROOM3, GTF2I, ZNG1E, TXNDC16, CDK4, PIK3CA, PIP5K1B, ITPRIPL2, GPR137C, ECT2L, COMMD8, RECQL, LMOD2, PLEKHB2, SMOC2,
ACBD5, BCKDHA, ACVR1, DMD, EFR3B, CAPZA2, CDC40, MGAT2, SGTB, LRP4, SLC40A1, SLC16A8, IDH3A, SNCA, PPFIA4, MPP7, NOTCH2, CRIM1, CYRIA, PCDH12, PTPN21, REST, HLF, TENM2, GTF2A1,
ANTXR2, SLC35G1, NEDD1, CCNA1, TRUB1, PCCB, TM7SF3, CLIP4, KIFC1, TMEM192, AP5B1, HSPA8, CCDC141, DHFR2, ARFGEF3, INCENP, MDFIC, SLC25A5, MYCN, MAP4, SDHC, HSD11B1, EPB41L4A, TACR2, SLC30A1,
AVPR1A, LIPH, ARHGAP42, MINDY1, COL8A1, GAB4, PCDHGA2, LCA5, RGL1, LRRN2, KLHL13, CFAP263, TCEANC2, STAT1, ENAH, LRRC57, CSDE1, AJUBA, CASS4, SLC2A12, PYROXD1, CYSLTR2, IPPK, ENC1, ASB16,
GOLGA4, UTS2R, WASHC5, KCTD18, ZNF735, ATP1A2, ASAH1, CNTN4, AFF3, ECM2, COLGALT2, HRH2, KLF13, SCN2B, LTBP1, NUP62CL, GASK1B, CHST5, BPNT1, EIF3A, NMNAT2, FAXDC2, VPS41, EIF3CL, HEG1,
DHFR, WASF3, ALDH1L2, NAP1L3, URB1, MROH1, SCRN3, EXOC6B, TFDP2, MYH10, EML6, NDNF, XPO4, IPO11, GABRB1, CRADD, FAN1, PCSK6, HSPG2, RGS7BP, PTPN14, MME, UBE3C, AZIN1, APAF1,
AMOTL1, POFUT4, LEFTY2, RCC1L, PIK3R1, WDHD1, IFIT2, LNX2, DNAAF3, DNAJC14, GPR22, PDPR, RORA, SPN, BCOR, ADAMTSL3, LIPA, KPNA3, USP22, POLH, FCF1, USP53, NDC80, ZFP64, IMPACT,
CMKLR2, MYL1, SDC2, EMILIN3, CPLANE2, ZEB2, PDZD8, CYB5R4, RASSF10, FBXO38, GADD45A, HBP1, ABRAXAS1, DR1, BUB1, USP46, CRACD, NATD1, GNL3L, SYT11, SPINK1, CYP11A1, BCL9L, CRPPA, DARS2,
KIF20B, ADCY7, THTPA, MID2, ZNF679, TXNRD1, PGAM1, ZFP91, ARHGEF9, ILK, SLITRK4, OXCT1, SRBD1, OSGIN2, SARM1, EHBP1L1, DDX60, ITIH5, MAP3K5, SYNPO, HPGD, PNMA2, RALBP1, GPR34, LRRC14B,
WDR47, GPR63, SMARCA2, SCO1, YIPF5, FECH, TTC33, DNAJC6, GAB2, KIF2A, MTURN, SCRN1, PLA2R1, FBXL14, ANGPTL1, RAD21, ZNF106, NOMO2, KCNA6, MMGT1, SALL2, PCDHB3, CAVIN4, NT5C1A, PRKAR1A,
TSPAN5, PHF7, SNX18, M6PR, MTMR6, PMS2, LACC1, TMEM252, CALU, STAG1, RCN2, TASP1, ZNF506, DGKI, PAIP1, TTLL7, SLC25A15, DSEL, KCNE1, KANK1, TCP11L1, CIP2A, DYNC1I1, PGR, CAT,
KBTBD4, HEPH, MAD2L1, PTCH1, SRXN1, DCPH1, SNX6, ARHGEF6, GSE1, CCNG2, FZD1, ZNG1C, PTCD2, ADAM9, DOK5

Gene list: PMC7060963-395 2020 784 MOESM2 ESM.xlsx-Up CH HF-Gene ID
Study: PMC7060963
